Organism: Homo sapiens
Source: ChEA3 tissue library, innate immunity
Content: genes co-expressed with the factor in samples of this tissue

Co-expressed genes (300):
COX11P1, NPIPB7, IRS4, SOST, ZKSCAN8P2, HOXC13, TRIM64, UCP1, KRT18P17, MYH2, OIT3, KRT8P11, IL31, ANKRD26P1, RPL23AP80, GHC-602D8.2, PCDH19, TPRX2, RP11-358N4.6, MAGEA6, SSXP10, TEKT1, HSFY3P, RPSAP44, MYH1,
PLA2G12B, BHLHA15, WASHC2A, OLFM5P, SLC25A52, AC017104.4, TNFRSF10D, WASHC2C, SNAPC1, FNDC7, DNAJA1P6, GET4, AP000648.6, EVPLL, NAALAD2, CEP162, CTB-134H23.2, RP11-313I2.7, TRIM64EP, LGR5, TRIM75, MRPS31P2, RPS15AP36, ERAS, OVOL3,
GAST, GRIN2C, HMGB1P20, DADB-110M10.7, XXBAC-BPG32J3.19, METTL21C, WNT11, NPY1R, AC010731.4, SRD5A2, ESX1, PYY, AMPD1, ANKRD31, AQP10, TUFT1, MYH4, CTD-2666L21.1, HNRNPCP1, OR5AU1, RNASEH1P1, ATF4P3, IMPG1, MORF4L1P4, BAAT,
TPTE2, HSD11B2, CDY18P, RP11-69M1.4, OR6E1P, GPRC5C, GOLGA6A, CYP2U1, ELOVL4, PTP4A2P1, ALX1, PIWIL2, RP11-407N17.2, CFAP20, RP11-50D9.4, HAO2, YTHDF3, YTHDF1, SNX16, SOCS5P3, AC226150.3, NUTM2F, CREBRF, OPALIN, AFF4,
RP11-35N6.6, HSPH1, LATS2, OR2E1P, WIF1, RRAGC, TTC41P, PCF11, RP11-11A9.1, VN1R13P, GAGE10, CAMSAP3, HSPA4, AP001331.1, RP11-326L17.1, SNIP1, VDAC2P4, TBCAP3, AC018804.6, RP11-104H15.12, FGF18, DNAJA1, CUL3, ODF4, CFAP53,
MRPS15P1, PPM1D, SLC25A20P1, IQCJ-SCHIP1, ALKAL1, BEST2, NPIPB6, PWWP3B, SPDYA, SEPTIN14P12, GJC2, ARL5AP3, RP11-2C24.5, AC006486.9, C2orf66, HSPA6, FGF2, LIN52, RP11-241I20.4, BSPH1, ADAMTS20, KLHL15, TGM4, RP11-131O15.2, MAP3K19,
FOXJ1, OOSP1, RRN3, PAPOLB, TINCR, BTN1A1, IKZF5, THAP1, ATF4P4, CLDN2, CFAP210, RNFT1P3, POLR2A, RP11-407N17.3, KRT19P3, SPPL3, HSP90AB2P, CDKL4, VN1R90P, PKD1L3, RP4-791K14.2, CEP85L, EDA2R, RP11-849F2.7, STAG1,
NOAZFP, TMPRSS9, MAGEB17, KRTAP5-1, TLX2, TRIM55, CCDC144NL, OVGP1, SUPV3L1, VXN, ZNF721, ENTPD3, GOLGA6B, VSX2, SOX3, NPAS4, PLK5, ATP6V1C1, ZBTB11, KRT18P21, GRTP1, MEX3C, CTRB2, UBQLNL, GUCY2C,
ARSH, RAI2, GDF9, AC011530.4, GAL3ST1, PUM1, GPR62, JPH1, KCTD8, RMND5A, S100A14, DLX2, RP11-730A19.7, LMTK2, RIOK3, CRY1, C20orf202, C1orf116, RP11-857B24.2, ZNF322, RSRC2, NPIPB9, DAMA-236L13.19, CTD-2278I10.6, NPPC,
FNIP1, NR2E1, RAB21, PLK2, DNAH10, PCDHAC1, PDZD2, TAF3, AC073052.1, SIRT4, PLD6, TUBB8, PASD1, INTS2, ZC3H18, EFNA2, TAF7L, OR7E122P, RP11-29H23.5, YTHDC1, IL25, TACR3, ZBTB2, DNAJC27, BPTF,
SIRT1, HNRNPM, PP2D1, SPACA4, BCRP3, TIGD3, KCTD4, HELQ, ZNF211, FOXD4, OR52B6, GLYR1, RP11-589C21.2, ATG14, EIF3A, METAP2, SLC25A31, BEND3P3, SPART, HRK, RPL5P24, RP11-3L10.2, GIPC2, FABP12, LVRN,
RSPH4A, CIART, CNTF, LRRC37B, RPE65, SAGE4P, RP11-552E4.3, ATOH7, HSD3BP2, SCAND3, ZKSCAN8P1, HPX, GARIN1A, CPEB4, MKRN3, SLC6A15, CHKA, RP11-564C4.4, NLRP9, NOP56P3, SDE2, TMEM81, CEP95, TBC1D15, PSPC1

Transcription factor: POU1F1 (POU class 1 homeobox 1)
